# center

Organism: Homo sapiens
Source: Harmonizome dataset GeneRIF Biological Term Annotations
Set type: biological term
Association: gene-biological term associations from literature-supported statements describing functions of genes
Measurement: association by literature curation

Genes (206):
ACHE, ACSL4, AGO1, AICDA, ALKBH3, AP2M1, APOC1, APP, ARL5B, ASH2L, ATM, ATOX1, BCAT2, BCL11A, BCL2, BCL2L1, BCL6, BRCA1, BTLA, C3, CCND1, CCNT1, CD27, CD28, CD320,
CD40, CD40LG, CD46, CD5, CD99, CDK9, CETP, CFB, CFD, CFLAR, CFTR, CHIT1, CHRNA7, CISD1, CLEC17A, CNR2, COG4, CORO1A, CP, CRP, CRTC2, CRYGD, CSTA, CTNNB1, CXCL13,
CXCR3, CXCR4, CXCR5, DDR1, DICER1, DIO3, DMC1, DNALI1, DNMT1, DOCK8, DOHH, EDA, EGFR, EGR1, EIF4G1, ELANE, ENO2, ERBB4, EZH2, FAM110B, FCGR2B, FDCSP, FEN1, FLT1, FMO3,
FMR1, FOXM1, FOXP1, FTMT, FXN, FXR1, GCSAM, GSTM1, GSTM2, GZMH, H19, HAGH, HBA1, HBB, HGF, HLA-A, HLA-B, HLA-C, HLA-DRB1, HNRNPA2B1, HSD17B4, HVCN1, IDO2, IFNA2, IGF2,
IGF2BP3, IGL, IL10, IL17A, IL21, IL24, IL4, IRF4, IRF8, ITGB2, JAG1, JAK2, KCNQ1, KCNQ1OT1, KDR, KIF5B, KLRK1, KMT2A, KNL1, KRAS, LAMC2, LAT, LCP2, LEPR, LMO2,
LRP5, LZTS3, MAP4K2, MAPK8, MECP2, MET, METAP2, MMP2, MMP9, MYB, MYC, NLRP3, NLRP7, NPY, NUGGC, OTX1, PDCD1, PDCD10, PDHX, PEBP1, PEPD, PIK3CA, POLI, PPM1D, PRDM1,
PRKCQ, PTEN, PTPN22, PTPRC, RAC1, RAET1G, RBBP5, RGS1, RGS13, RSAD2, SCUBE2, SERPINA1, SERPINA9, SERPINB1, SERPINB5, SERPINE1, SERPINF1, SLC28A3, SLC29A1, SLC2A9, SLC7A5, SMG6, SNW1, SOCS3, SOX5,
SQSTM1, STIM2, STK11, STK24, STK25, STK26, SUOX, TCL1A, TERT, THBS1, TIMP1, TKFC, TLR2, TLR5, TNFRSF13C, TNFRSF14, TNFSF13B, TOP2A, TP53, TPI1, TRAF6, TRIP10, TSSC4, ULBP2, VEGFA,
WNT5A, XDH, YBX3, ZAP70, ZBTB17, ZFYVE21
